deSUMOylase activity
Bos taurus, Gene Ontology annotations

An thiol-dependent isopeptidase activity that cleaves SUMO from a target protein to which it is conjugated.

Identifier: GO:0016929
Synonyms: SUMO-specific isopeptidase activity; SUMO-specific protease activity
Parent terms: is a cysteine-type peptidase activity; is a ubiquitin-like protein peptidase activity
Aspect: molecular function
Evidence codes: IBA biological aspect of ancestor; IEA electronic annotation; ISS sequence or structural similarity

Genes annotated directly (5):
- USPL1 (ubiquitin specific peptidase like 1): enables, IEA
- SENP1 (SUMO specific peptidase 1): enables, IBA
- SENP2 (SUMO specific peptidase 2): enables, IBA; IEA
- SENP3 (SUMO specific peptidase 3): enables, IBA
- HINT1 (histidine triad nucleotide binding protein 1): enables, ISS
